Organism: Rattus norvegicus
Source: Gene Ontology annotations
Aspect: molecular function
Evidence codes: IEA electronic annotation; ISO sequence orthology

Genes annotated directly (1):
- Nudt16 (nudix hydrolase 16): enables, IEA; ISO

GO term: dIDP phosphatase activity
Catalysis of the reaction: dIDP + H2O = dIMP + H+ + phosphate.
Identifier: GO:0097383
Parent terms: is a nucleoside diphosphate phosphatase activity
